Gene list: mir663
Species: Homo sapiens
Database: Harmonizome dataset GeneRIF Biological Term Annotations
Set type: biological term
Association: gene-biological term associations from literature-supported statements describing functions of genes
Measurement: association by literature curation

Genes (8):
- CDKN1A (cyclin dependent kinase inhibitor 1A)
- EEF1A2 (eukaryotic translation elongation factor 1 alpha 2)
- HRAS (HRas proto-oncogene, GTPase)
- HSPG2 (heparan sulfate proteoglycan 2)
- MIR633 (microRNA 633)
- MIR663A (microRNA 663a)
- PIK3CD (phosphatidylinositol-4,5-bisphosphate 3-kinase catalytic subunit delta)
- TARDBP (TAR DNA binding protein)
